NEUROD4 (neuronal differentiation 4)
Homo sapiens, ChEA3 tissue library, lymphatic

Content: genes co-expressed with the factor in samples of this tissue

Co-expressed genes (300):
REXO1L6P FAM166AP2 YPEL5P3 C2orf69P3 VN1R69P RP11-272P10.3 ATOH1 AKIRIN1P1 CUL4AP1 RP11-447H19.2 LUZP4 RP11-321E2.7 UNCX SAGE2P GRXCR1 SOD2P1 RP11-551G24.3 CTC-575C13.4 MTND5P8 DYNLL1P1 RP11-321E2.9 UBE2V1P11 AL357140.1 AC004022.8 AC136352.2
CRIPTOP2 AL356806.3 MTND1P35 RP11-321E2.8 RP3-481A17.1 OR4C13 SALL3 ZNF859P RP11-311D14.1 SOX1 CCER2 C18orf63 AK4P6 HMGB1P46 AC092568.1 OR4D9 XPOTP1 ADAM24P OSBPL9P2 AC104131.1 RP11-713C19.2 MTCO1P21 RP11-568G20.2 SGO1P1 RP11-552O4.2
KCTD9P3 RP5-837M10.1 RP1-203P18.1 RP1-136J15.5 POU4F2 AP000361.2 PAICSP4 OR7C1 RP11-25J3.2 USH2A RPL18AP15 SHC1P1 VTI1BP4 GAPDHP24 CBLL2 CEACAMP11 CICP9 KCND2 RP11-249L21.4 KCNJ18 RP11-560B16.5 IRX2 AC009948.7 PTTG3P EZH2P1
FAM90A17 CLK2P1 RAC1P4 SHISAL2B RPS3AP39 CDK5R2 SEZ6L BARHL1 ZNF479 RAX RP11-65E22.2 ZNF536 RP11-656G20.1 RP11-234A1.1 POU1F1 RP6-159A1.2 TFAP2B SLC31A1P1 RP11-666O2.4 SNRPD2P1 SKA2P1 MTND3P22 BCRP7 SPMAP2 CELF3
KRT18P20 PSAPL1 ACTL6B KCNMB3P1 HNRNPH1P3 RP4-792G4.3 DNAJB3P CTC-441N14.4 THAP12P1 ELOA3BP AC016734.2 RP11-697H10.1 BRAFP1 ZMAT4 DUX4L32 RP11-20I20.1 RBFOX1 SLITRK1 MTCO3P43 RP11-301G23.1 SPATA46 LRTM2 SINHCAFP2 TMEM25 RP11-211A18.2
YWHAEP5 PCDH8 NACA2 ESRRG PRDX1P1 CHCHD2P6 RP13-638C3.6 RP4-614C10.1 MSI1 RP13-492C18.2 ASIC4 TCP10L3 FDPSP2 POLR3DP1 RP11-160C18.2 AC005477.1 RP1-4G17.5 ADAM11 HEPACAM2 PKIB ISL1 TPI1P1 PANX3 PCDHB18P RPS3AP34
EIF4BP2 SSX9P HNRNPCP6 TTLL8 CEACAMP10 USH1G ZIM2 RP1-99E18.2 ELAVL3 CD164L2 INSM1 HMGB1P11 CHST9 KLHL10 RP1-179P9.3 BCO1 PCNPP5 SLC13A1 SYT8 SEMA3E BEST2 RP11-475E11.9 PSG6 SLC47A2 AQP10
PBOV1 KRT36 CNPY1 YWHAZP4 CYCSP48 RP11-101E3.5 CYP2D8P SLC8A2 PCLO LDHAL6FP AHCYP4 RP11-240E2.2 FCN2 RCOR2 TMEM253 LMOD2 RPL7P11 SPHAR IGFBPL1 TAC3 CRHR2 RPS2P48 RP11-404F10.6 PHB1P5 MTATP6P26
AC021106.1 RP11-529F4.1 YBX1P1 NANOGP1 ATRNL1 DBF4P1 MC2R DPY19L2P1 CFAP61 RP11-79L9.2 ZNF676 HMGN2P3 ELAVL4 FEM1A DPP10 NRXN1 NPM1P35 POU5F1P4 MSH4 NOTUM ATP2B3 GRM8 ATF4P3 YWHAZP2 PTPRQ
STK32A RGS8 NHLH1 CNTNAP5 SPDYE7P KCNQ2 ALLC CHEK2P2 RRM2P3 RP11-886H22.1 SHC3 C12orf56 SERINC4 AC104057.1 CCDC187 RP11-488L18.1 RP11-369K16.1 DPPA4 DLX4 ZPR1P1 PSG9 KLF2P4 TMEM215 KCNH6 REPS1
SPATA2P1 SRRM3 TTL MYO15A AC234582.1 RPH3A ACAN ACRV1 RP11-360O19.5 HNRNPA1P15 PDIA2 ADGRA1 PSG1 HTR1F POU3F2 CCNL1 AC145141.1 KCNH7 TUBB8 NUFIP1P1 PCDHB12 SMIM18 SSXP10 VWC2 UNC79
TMEM240 CAVIN4 AC000095.9 RP11-522B15.6 DACH1 RP11-110J1.2 ASB11 RP11-20I23.1 SPTBN4 TUBAP2 MYT1L CPNE6 TRIM45 HINT3 COL22A1 TEKT2 PCSK2 KCNB2 H4C12 CLEC18C CELSR2 ADCYAP1 MCOLN3 MTCO1P22 RP11-389C8.1
